Organism: Homo sapiens
Source: Enrichr library Human Phenotype Ontology
Set type: genes associated with a phenotype
Resource: http://www.human-phenotype-ontology.org/

Genes (9):
BMP4, DHCR7, GLI3, NEK1, PRRX1, PTDSS1, RBBP8, TBX15, TRIM37

Gene set: Microglossia (HP:0000171)
